Organism: Homo sapiens
Source: Probes & Drugs

Targets (41):
- AMPC: biochemical pActivity 4.0
- KCNH2 (potassium voltage-gated channel subfamily H member 2): biochemical pActivity 7.49; cellular pActivity 6.12
- HIF1A (hypoxia inducible factor 1 subunit alpha): biochemical pActivity 5.4
- ADRA2A (adrenoceptor alpha 2A): cellular pActivity 5.74
- SCN2A (sodium voltage-gated channel alpha subunit 2): biochemical pActivity 6.13
- ADRA1B (adrenoceptor alpha 1B): biochemical pActivity 7.88
- EIS: biochemical pActivity 4.91
- SCN3A (sodium voltage-gated channel alpha subunit 3): biochemical pActivity 6.13
- POLB (DNA polymerase beta): biochemical pActivity 4.4
- DRD2 (dopamine receptor D2): antagonist; biochemical pActivity 9.6; cellular pActivity 8.86
- HRH1 (histamine receptor H1): cellular pActivity 5.81
- KDM4E (lysine demethylase 4E): biochemical pActivity 4.7
- DRD1 (dopamine receptor D1): biochemical pActivity 6.06; cellular pActivity 6.11
- MEN1 (menin 1): biochemical pActivity 4.65
- DRD3 (dopamine receptor D3): cellular pActivity 8.8
- CACNA1D (calcium voltage-gated channel subunit alpha1 D): cellular pActivity 5.12
- ADRA2C (adrenoceptor alpha 2C): cellular pActivity 6.17
- HTR2C (5-hydroxytryptamine receptor 2C): cellular pActivity 6.48
- CYP2D6 (cytochrome P450 family 2 subfamily D member 6 (gene/pseudogene)): biochemical pActivity 5.5
- SCN5A (sodium voltage-gated channel alpha subunit 5): cellular pActivity 4.31
- HTR2B (5-hydroxytryptamine receptor 2B): cellular pActivity 5.97
- LMNA (lamin A/C): biochemical pActivity 4.9
- ADRA1A (adrenoceptor alpha 1A): antagonist; biochemical pActivity 8.98
- CACNA1C (calcium voltage-gated channel subunit alpha1 C): cellular pActivity 5.12
- MAPT (microtubule associated protein tau): biochemical pActivity 4.4
- CACNA1F (calcium voltage-gated channel subunit alpha1 F): cellular pActivity 5.12
- CHRM4 (cholinergic receptor muscarinic 4): cellular pActivity 5.84
- HTR4 (5-hydroxytryptamine receptor 4): biochemical pActivity 5.81
- KMT2A (lysine methyltransferase 2A): biochemical pActivity 4.65
- CYP3A4 (cytochrome P450 family 3 subfamily A member 4): biochemical pActivity 5.2
- HTR1A (5-hydroxytryptamine receptor 1A): cellular pActivity 6.74
- HTR2A (5-hydroxytryptamine receptor 2A): antagonist; cellular pActivity 8.86; drug target
- MAPK1 (mitogen-activated protein kinase 1): biochemical pActivity 5.35
- CHRM5 (cholinergic receptor muscarinic 5): cellular pActivity 5.71
- CACNA1S (calcium voltage-gated channel subunit alpha1 S): cellular pActivity 5.12
- ADRA1D (adrenoceptor alpha 1D): cellular pActivity 7.24
- RORC (RAR related orphan receptor C): biochemical pActivity 5.1
- LEF: biochemical pActivity 5.6
- ADRA2B (adrenoceptor alpha 2B): cellular pActivity 6.83
- DRD4 (dopamine receptor D4): biochemical pActivity 9.08
- SCN1A (sodium voltage-gated channel alpha subunit 1): biochemical pActivity 6.13

Compound: DROPERIDOL
